Gene set: Infantile hypophosphatasia
Species: Homo sapiens
Database: Enrichr library DisGeNET
Set type: genes associated with a disease
Resource: https://www.disgenet.org

Genes (10):
ATHS, PDLIM3, ASRGL1, CCL27, ALPP, NAT10, ATRNL1, ALPL, SLPI, TMUB1
